Gene set: GOCC_U5_SNRNP
Species: Homo sapiens
Database: MSigDB 2026.2.Hs, GO cellular component
Description: U5 snRNP
Exact source: GO:0005682

Members (21):
SNRPD1, SNRPD2, SNRNP200, SNRPGP15, PRPF6, TSSC4, SNRPE, AAR2, EFTUD2, DDX23, TXNL4A, CD2BP2, SNRNP40, SNRPN, PRPF8, SNRPG, SNRPB, PRPF18, SNRPD3, SNRPF, TXNL4B
